# immunodeficiency 55

Organism: Saccharomyces cerevisiae S288C
Source: Alliance of Genome Resources disease annotations
Evidence codes: IEA electronic annotation

A combined immunodeficiency characterized by intrauterine growth retardation and a defect in DNA replication causing impaired immune cell differentiation in the bone marrow resulting in natural killer cell deficiency and chronic neutropenia that has material basis in homozygous or compound heterozygous mutation in the GINS1 gene on chromosome 20p11.21.

Associated genes (1):
- PSF1 (DNA replication protein PSF1): implicated via orthology, IEA based on GINS1 (Hsa)

Identifier: DOID:0111993
Synonyms: combined immunodeficiency due to GINS1 deficiency; IMD55
Parent terms: is a autosomal recessive disease; is a combined immunodeficiency
